Organism: Homo sapiens
Source: DisGeNET, all sources
Class: Disease or Syndrome

Score 0.1 to 0.3 (9):
CHD7, FGFR1, FSHB, GLI3, PCSK1, POMC, LHX3, SEMA3E, KISS1R

Score below 0.1, mostly text-mined (17):
- GH1 (growth hormone 1)
- GNRHR (gonadotropin releasing hormone receptor)
- SOX2 (SRY-box transcription factor 2)
- BRD2 (bromodomain containing 2)
- TACR3 (tachykinin receptor 3)
- NR0B1 (nuclear receptor subfamily 0 group B member 1)
- FGF8 (fibroblast growth factor 8)
- GK (glycerol kinase)
- GNRH1 (gonadotropin releasing hormone 1)
- OTC (ornithine transcarbamylase)
- POU1F1 (POU class 1 homeobox 1)
- PRL (prolactin)
- RMRP (RNA component of mitochondrial RNA processing endoribonuclease)
- SLC20A1 (solute carrier family 20 member 1)
- SRY (sex determining region Y)
- TAC3 (tachykinin precursor 3)
- TBX3 (T-box transcription factor 3)

Disease: Gonadotropin deficiency
UMLS: C4552011
